Structure: R9
Species: Caenorhabditis elegans
Database: Alliance of Genome Resources curated wild-type expression
Description: Precursor of cells that form male sensory ray 9.
Identifier: WBbt:0006940
Parent terms: is a ray precursor cell

Genes expressed here (6):
- rnt-1 (Runt-related transcription factor rnt-1): (Nematoda Life Stage, in situ reporter) PMID:16236764
- madd-2 (E3 ubiquitin-protein ligase TRIM9): (Nematoda Life Stage, in situ reporter) PMID:20627078
- lin-32 (Protein lin-32): (Nematoda Life Stage, in situ reporter) PMID:11076762; (Nematoda Life Stage, in situ reporter) PMID:11003845; 1 more
- mab-20 (Semaphorin-2A): (Nematoda Life Stage, in situ reporter) PMID:10648234
- bro-1 (Core-binding factor subunit beta homolog bro-1): (Nematoda Life Stage, in situ reporter) PMID:17706957
- hlh-2 (Helix-loop-helix protein hlh-2): (Nematoda Life Stage, immunohistochemistry) PMID:11076762
